Organism: Schizosaccharomyces pombe
Source: Gene Ontology annotations
Aspect: cellular component
Evidence codes: IEA electronic annotation

Genes annotated directly: part of, IEA (4):
- vma7
- vma2 (H(+)-transporting V1 sector ATPase subunit B)
- vma1
- vma5

Further genes annotated to more specific terms (4):
- vma13
- vma4
- vma8
- vma10

GO term: proton-transporting V-type ATPase, V1 domain
A protein complex that forms part of a proton-transporting V-type ATPase and catalyzes ATP hydrolysis. The V1 complex consists of: (1) a globular headpiece with three alternating copies of subunits A and B that form a ring, (2) a central rotational stalk composed of single copies of subunits D and F, and (3) a peripheral stalk made of subunits C, E, G and H. Subunits A and B mediate the hydrolysis of ATP at three reaction sites associated with subunit A.
Identifier: GO:0033180
Parent terms: is a proton-transporting two-sector ATPase complex, catalytic domain; part of proton-transporting V-type ATPase complex
Child terms with annotated genes: vacuolar proton-transporting V-type ATPase, V1 domain (8)
